DisGeNET
Organism: Homo sapiens
Source: Enrichr
Each entry lists genes associated with a disease.

Progressive distal muscle weakness: GJB1, RYR1, MYOT, TRPV4, LDB3
Progressive encephalopathy: SUCLA2, CHEK2, TREX1, FRRS1L, HTRA1, TP53, BSCL2, MDM2
Progressive leukoencephalopathy: KIF5A, AARS2, SDHAF1, SDHD, COA8, SDHA
Progressive proximal muscle weakness: CAVIN1, MYOT, RIF1, LDB3, NEB
Progressive spastic paraparesis: ATF7IP, ADGRB2, NFU1, SLC2A1, AP4B1
Progressive spastic paraplegia: KDM5C, TBL1XR1, KIF1A, AP5Z1, PNPLA6
Progressive spasticity: GJC2, GALC, MECP2, OPA1, RPS6KA3, HSPD1, POLG
Prolinuria: SLC36A2, ALDH4A1, SLC6A19, PRODH, SLC6A20, OPLAH
Prominent antihelix: EVC, SLC16A2, AP4E1, RBM10, GLI2, EVC2
Prominent columella: CREBBP, CKAP2L, NOG, EP300, MGAT2, THOC6, ZNF148
Prominent fingertip pads: CREBBP, MED12, EP300, KMT2D, KANSL1, PCDH19, EZH2, KDM6A
Prominent glabella: LETM1, NBAS, CPLX1, CTBP1, NSD2, ALX1, FGFRL1
Prominent joints: COL2A1, SRCAP, COL11A2, TRPV4, LIFR, CHST3
Prominent nasal tip: FLCN, KCNJ6, AUTS2, OBSL1, PIGY
Prominent nasolabial fold: ATP6V1A, MYH3, ATP6V1E1, TNNT3, TPM2, TNNI2, NF1, ATP6V0A2
Prominent superficial veins: LMNA, PYCR1, PPARG, PPP1R3A, SLC39A13
Propionic acidemia: CRYGD, OCA2, TTR, GLDC, PCCB, PCCA, MCCC2
Prostate Stromal Proliferation of Uncertain Malignant Potential: IL1B, MT-CO2, DCTN1, ALK, PTGS2
Prostatic Cancer, Castration-Resistant: AR, AKR1C2, SLCO1B3, AKR1C3, BCL2, TGFA, EGFR, TRIM24
Protein avoidance: ASS1, CPS1, ASL, OTC, SLC25A15
Protein-Energy Malnutrition: BTG1, ALB, COX4I1, LIPC, CYP19A1
Proteus Syndrome: AKT1, PTEN, TSC2, TSC1, FGFR3
Protracted diarrhea: RFX5, RFXAP, MYO5B, RFXANK, SDHD, CD247, CIITA
Protruding upper lip: EDA, RAI1, EDARADD, GBA1, NAA10, EDA2R, EDAR
Protrusio acetabuli: COL1A2, SMAD3, COL1A1, FKBP10, CRTAP, MMP2, SERPINF1, FBN1
Proximal lower limb amyotrophy: REEP1, HNRNPDL, TRPV4, TTN, TTN-AS1, DYNC1H1
Proximal myopathy: MYH2, VCP, CAV3, DOK7, MICU1, MT-TK, MYH7
Proximal weakness: RYR1, MYOT, GCH1, DYSF, DMD, NEFH, MYH7
Pschomotor retardation: STXBP1, GABRA1, SCN9A, SCN1A, PCDH19, SCN2A, GABRG2, SCN1B
Pseudo-Hurler Polydystrophy: GLB1, GNPTAB, GNPTG, OGA, NAGPA, IL2, MCOLN1
Pseudo-TORCH syndrome: IFIH1, OCLN, COL4A1, RNASEH2B, TREX1, USP18, ADAR, SAMHD1
Pseudoainhum: ERVK-6, FERMT1, GLE1, GJB2, POMP, ERVW-1, LORICRIN
Pseudoarthrosis of clavicle: LMNA, SRCAP, EFNB1, WNT7A, ZMPSTE24
Pseudobulbar behavioral symptoms: SIGMAR1, FUS, ALS2, ERLIN2, SPG11
Pseudodystonia: ALDH5A1, GLRA1, GNAL, TOR1A, KMT2B, PRKRA, THAP1
Pseudoepiphyses of the metacarpals: LETM1, CPLX1, CTBP1, NSD2, RPS6KA3, FGFRL1, PCNT
Pseudohypoparathyroidism Type 1B: SOX3, GNAS-AS1, PTH, STX16, GNAS, PTH1R, ASAH1, PHPT1
Psychogenic coma: CPS1, CYP2D6, GCG, OXT, TSHB
Psychomotor Disorders: MECP2, RPS6KA3, CRH, ERCC6, VDAC1, ABAT, FOLR1
Psychomotor Impairment: MECP2, ATRX, RPS6KA3, CRH, ERCC6, VDAC1, ABAT, FOLR1
